response to hydrogen peroxide (GO:0042542)
Caenorhabditis elegans, WormEnrichr library GO Biological Process GeneRIF

Set type: genes linked to the term through PubMed papers that mention both

Genes (14):
fmo-2, daf-16, tald-1, glit-1, age-1, ndx-1, prdx-2, crt-1, hlh-29, prdx-3, jnk-1, hlh-30, gur-3, lite-1
